Organism: Homo sapiens
Source: Probes & Drugs

Targets (4):
- ACHE (acetylcholinesterase (Yt blood group)): biochemical pActivity 4.57
- BCHE (butyrylcholinesterase): covalent; biochemical pActivity 4.64
- MAOA (monoamine oxidase A): biochemical pActivity 4.33
- MAOB (monoamine oxidase B): biochemical pActivity 4.66

Compound: PD168458
